Infectious bursal disease virus: curated Gene Ontology annotations
Source: UniProt-GOA
Evidence codes: IDA direct assay; IPI physical interaction

host cell plasma membrane (cellular component, GO:0020002)
- Q9WR38 (Structural polyprotein): located in, IDA PMID:17522206

host cell surface (cellular component, GO:0044228)
- Q9WR38: located in, IDA PMID:17522206

viral capsid (cellular component, GO:0019028)
- Q9WR38: located in, IDA PMID:17522206

Hsp90 protein binding (molecular function, GO:0051879)
- Q9WR38: enables, IDA (has input UniProtKB:P11501) PMID:17522206

host cell surface binding (molecular function, GO:0046812)
- Q9WR38: enables, IDA PMID:17522206

identical protein binding (molecular function, GO:0042802)
- P61825 (Structural polyprotein): enables, IPI with UniProtKB:P61825 PMID:16004873; enables, IPI with UniProtKB:P61825 PMID:18184581
